# Fibromyalgia

Organism: Homo sapiens
Source: miEAA, HMDD precursor

microRNAs (6):
hsa-mir-21, hsa-mir-145, hsa-mir-143, hsa-mir-338, hsa-mir-451a, hsa-mir-223
